# Osteopenia

Organism: Homo sapiens
Source: Enrichr library DisGeNET
Set type: genes associated with a disease
Resource: https://www.disgenet.org

Genes (328):
IL20, ABO, CDX2, CRTAP, SH3BP2, AHSG, LEP, CD40, ZMPSTE24, FGFR1, PDK4, PDE11A, UROS, PROP1, ADAMTS2, IL33, TMED1, TMEM38B, KISS1R, BRCA1, STAT3, ADCY10, MMP2, GNPAT, CTC1,
WDR11, NFKB1, SCARB2, FGFR2, CDH23, S100A9, PLCG2, ANOS1, FBN2, GH1, NSMF, PTHLH, AHR, SEMA4D, ATF4, NOTCH2, KCNMB3, COL1A1, TXN, GORAB, CTSK, CYP11A1, SCN8A, IGF1, FHL2,
FKBP14, EGR2, ALPL, TYROBP, ORAI1, GBA1, COX4I2, TAPT1, CAVIN1, ESR1, IL17RA, PROK2, AIP, MIR132, IL6, IL17D, DDOST, ABCB6, PDGFRB, TLR2, GCM2, COL7A1, NAGA, SLC39A13, CCR1,
SOST, SEMA3B, SMARCAL1, ANTXR2, NFATC1, SLC20A1, PSG5, BRAF, HIF1A, SRY, NLRP3, IL17A, ATP7A, ADAMTSL2, GNPTAB, LDLR, PSAP, MLXIPL, GNRHR, MFGE8, RPL29, IL15, WNT1, PRKACA, XYLT2,
BMP7, BMP2, CYP27A1, IL1RN, TXLNG, LRP4, SKI, RB1CC1, GHR, PSMB8, BTF3P11, HSPA2, ANO5, IL10, VSIG4, GNAS, PRKAR1A, CD40LG, PIGT, EBI3, AMBP, PIGY, TRPV4, BRD2, KL,
KIF3A, DMP1, PTN, DMD, AVP, SLC34A1, ERAL1, NCOA1, RGN, FBN1, FOXP3, IARS2, TSC22D3, CHAD, NUP107, CD6, HS6ST1, QRFPR, CHST3, HMOX1, B3GALT6, POU1F1, BCL2, CREM, PTH1R,
SLC39A4, CIITA, IFITM5, DNAJC21, RNU4ATAC, IL33R, APP, SEC24D, IL27, MEN1, CFTR, DUSP6, LMNA, HSPD1, GC, FGF17, NAT2, STN1, PHOSPHO1, IL17B, EPO, ANKRD11, MAPK1, BMP15, COL1A2,
CCND1, LHX4, IRF4, CRX, MGAT2, DKK1, CSF3, FGF8, S100A8, HSPA14, WLS, IL11, CALCR, COG1, RUNX2, CSF2, EPHB2, IL1A, KRT8, STAT1, ATP6V0A2, CYP19A1, LIFR, LRP5, CDC73,
FAT4, PYCR1, GJA1, IL27RA, CD44, EDIL3, HSD17B4, PCDH8, BRCA2, ZNF384, TNFSF11, P4HB, NCK1, NOS2, HPGD, KCNMB2, CD38, IFNG, NHERF1, CASP3, IL13, PROKR2, IL18R1, RPS19BP1, NPR2,
B3GAT3, TNFRSF11A, NRAS, TNFRSF1B, MCF2L, UNC80, TNF, SPRY4, APOE, RUNX3, NR5A1, IL19, HSPA1B, SRC, HESX1, ELN, EFL1, CASR, FSHR, SIRT1, DCHS1, VDR, MTHFR, IRX5, LRP2,
IGFBP1, RPL11, HSPA1A, TRPV1, PTPRA, P3H1, IL1B, STUB1, ZFP36, SERPINE1, OTX2, SLC12A1, HFE, TNFSF13, CXCL8, GLI2, EIF2AK3, MMP1, MIF, ANP32B, TACR3, MPEG1, DDIT3, FKBP10, BGLAP,
PLS3, KRAS, PSMC3IP, PLOD2, CHD7, CALCA, IGFALS, MIR188, B4GALT7, SLC17A5, MGP, SLC6A4, TNFRSF11B, FGF2, PMM2, SH3PXD2B, FGF21, MSTN, KCNMA1, IRS2, MAFB, RSPRY1, DYRK1A, SPP1, DHCR7,
CCN3, GNRH1, MIR503, SERPINH1, RPS6KA3, HSP90B2P, DPAGT1, BEST1, HRAS, SPIDR, SBDS, TRPS1, SRP54, PLOD3, KCNJ1, P2RX7, KISS1, RAB3GAP1, NOS3, PTH, TNFSF13B, CYP2R1, TAC3, RNF125, ACP5,
PPARG, NR3C1, GATA1
